# Familial cutaneous telangiectasia and oropharyngeal cancer predisposition syndrome

Organism: Homo sapiens
Source: Orphanet rare diseases and associated genes

A rare, inherited cancer-predisposing syndrome characterized by an early development of cutaneous telangiectasia, mild dental and nail anomalies, patchy alopecia over the affected skin areas and increased lifetime risk for oropharyngeal cancer. Other types of cancer have also been reported.

Associated genes (1):
- ATR (ATR checkpoint kinase): disease-causing germline mutation(s), PMID:22341969

Identifier: ORPHA:313846
Parent terms: is a Genetic skin vascular disorder; is a Inherited cancer-predisposing syndrome; is a Skin vascular disease
